# cellular response to magnesium ion

Organism: Rattus norvegicus
Source: Gene Ontology annotations
Aspect: biological process
Evidence codes: IDA direct assay; IEA electronic annotation; IEP expression pattern; ISO sequence orthology; ISS sequence or structural similarity

Any process that results in a change in state or activity of a cell (in terms of movement, secretion, enzyme production, gene expression, etc.) as a result of a magnesium ion stimulus.

Genes annotated directly (10):
- Ank3 (ankyrin 3): involved in, ISS; ISO
- Azgp1 (alpha-2-glycoprotein 1, zinc-binding): involved in, IEP PMID:30950934
- Fbp1 (fructose-bisphosphatase 1): involved in, ISS; IEA; ISO
- Grin2a (glutamate ionotropic receptor NMDA type subunit 2A): involved in, IEP PMID:19154422
- Kcna1 (potassium voltage-gated channel subfamily A member 1): involved in, ISS; ISO
- Kcnj1 (potassium inwardly-rectifying channel, subfamily J, member 1): involved in, IDA PMID:21030597
- Nos3 (nitric oxide synthase 3): involved in, IEP PMID:15919495
- Nr3c1 (nuclear receptor subfamily 3, group C, member 1): involved in, IEP PMID:20350433
- Slc41a1 (solute carrier family 41 member 1): involved in, ISS; ISO
- Smpd3 (sphingomyelin phosphodiesterase 3): acts upstream of or within, ISO

Identifier: GO:0071286
Parent terms: is a response to magnesium ion; is a cellular response to metal ion
